Transcription factor: RUNX1 (RUNX family transcription factor 1)
Species: Homo sapiens
Database: ChEA3 tissue library, ovary
Content: genes co-expressed with the factor in samples of this tissue

Co-expressed genes (300):
ZSWIM4, PFKL, ZNF513, KCNT1, DGKQ, EFEMP2, PLXNA1, LFNG, RIPOR3, ZSCAN25, PRDM15, SNX21, SH3TC1, RFX1, METTL13, RBBP8NL, XXCOS-LUCA11.5, CRIPAK, SLC12A7, ATN1, PRDM16, ULK1, SUSD2, ADAM8, DTX2P1,
PTPRU, COL6A2, ABCD1, LRPAP1, COL6A1, MLC1, CICP14, CHFR, UNC5B, BRD4, ANP32CP, FGD5, NOD2, SLC6A8, LTC4S, LCNL1, NPEPL1, SNED1, DNAJC5, MIB2, ADGRL1, RPTOR, MGRN1, TNFRSF25, EMC10,
ESPN, OVOL3, PLXNB3, MGAT3, UCK1, LMX1B, PLEKHF1, TSPEAR, ZNF316, KCNQ1, DSPP, TSSK1B, TCHH, CLDN3, RHBDF1, LRFN3, SBNO2, FLG, CLIP3, ANKRD20A11P, WFS1, TMEM175, IGSF9B, PASK, NCOR2,
CC2D1A, INF2, ADRA2C, LAMA5, MUC5B, OSBPL7, LMTK1, TNFRSF14, PTGER1, JAG2, RP11-603B24.2, TNK2, PCNX3, LLGL1, PLEKHG5, RUNX3, NCDN, ABHD16B, ITGB4, IL4I1, KSR1, TCEA2, MCF2L, SLC2A6, TMEM201,
LRP3, AKT1, ALG12, MOB2, CACNA2D2, LIMS2, AVPR2, FGFRL1, DIP2A, CTD-2105E13.6, AQP12B, FSCN2, KLHL25, MYO9B, ZBTB46, MN1, ACVR1B, SCRN2, PYDC1, FZD10, HERC2, ZIC1, INTS1, CFAP410, FAM43A,
ARID1A, HCFC1, CTD-2192J16.24, MYO15B, NOTCH1, ADH5P2, SECTM1, ARVCF, SETD1B, PDZD4, PTPN23, IDUA, MICALL2, DOK7, PALM3, PACS2, NKPD1, IKBKG, UTP3, PLCH2, TNFRSF1A, ENGASE, TIMM29, SPOPL, CFAP157,
TMEM198, ATP13A1, RTEL1-TNFRSF6B, AC127070.1, PNMA6A, GPR146, SLC26A1, CASZ1, DENND4B, MC1R, MATCAP1, SRPK3, ZBTB45P1, MADCAM1, FBLN2, SLC34A3, TRIM46, PML, UVSSA, ZNF628, ABCA2, ARHGAP33, ZNF335, CD276, AHDC1,
FAM53B, BRF1, TTYH3, GAS1, WDR24, ACACB, GATD3, WDR6, FOXO6, PKD1P1, ZDHHC19, FOXK1, GMPPB, NFIX, B4GALT7, ARHGEF11, ISLR, SLC4A3, PVALEF, EP400, SPTBN2, TSPAN32, SDK2, ADCY4, TBCD,
NTN3, ADAMTSL2, GAA, CACNA1B, RP11-578F21.2, RAMP1, SYS1, PYCARD, VPS9D1, TESK1, LRRC71, TMEM39B, CCDC97, ARHGEF17, CLDN9, DMPK, TRMT61A, PEX10, CCDC183, ANO9, GJC2, ABTB1, OBSCN, DGKZ, CHST1,
SIX5, GLI4, GTPBP6, FCGBP, TSC2, DMWD, PIGG, CEL, ZNF710, MT3, HDAC4, CARD9, VPS51, CALML3, GRIK5, WNK2, VWA1, HSPA7, ADGRE5, VWA2, GAK, FAAH, SACK1F, ZBED1, VEGFB,
RBM38, EXD3, TET3, RP11-210L7.1, PKN1, IRAK1, HELZ2, ZNF71, WIZ, TMEM79, TPPP, RP11-346C16.2, FNTB, SCARF2, PCGF3, CELSR1, TYMP, TMEM86B, FNDC11, ARFRP1, KCNJ12, SLC1A5, ZNF568, RP11-1212A22.1, LRRC24,
LCN10, PHRF1, POFUT2, CYP26C1, ODAD3, BANP, P2RY2, RILPL1, ASPNAT, CHERP, KLHL22, PRPF40B, TPO, AP2A2, SCAP, D2HGDH, PRKCZ, GPR17, JMJD7-PLA2G4B, CHPF, EPS8L1, RAI1, MED16, SKI, AC012362.3
